# HP_PENILE_HYPOSPADIAS

Organism: Homo sapiens
Source: MSigDB 2026.2.Hs, Human Phenotype Ontology

Penile hypospadias. Location of the urethral opening on the inferior aspect of the penis. [https://orcid.org/0000-0002-0736-9199]

Members (17):
- CYP11A1 (cytochrome P450 family 11 subfamily A member 1)
- EPG5 (ectopic P-granules 5 autophagy tethering factor)
- FGFR2 (fibroblast growth factor receptor 2)
- HNRNPH1 (heterogeneous nuclear ribonucleoprotein H1)
- HOXA13 (homeobox A13)
- KCNK3 (potassium two pore domain channel subfamily K member 3)
- MAMLD1 (mastermind like domain containing 1)
- MARK2 (microtubule affinity regulating kinase 2)
- MKKS (MKKS centrosomal shuttling protein)
- MTM1 (myotubularin 1)
- MYMK (myomaker, myoblast fusion factor)
- MYMX (myomixer, myoblast fusion factor)
- NIPBL (NIPBL cohesin loading factor)
- PAICS (phosphoribosylaminoimidazole carboxylase and phosphoribosylaminoimidazolesuccinocarboxamide synthase)
- SLC31A1 (solute carrier family 31 member 1)
- SRCAP (Snf2 related CREBBP activator protein)
- TBX22 (T-box transcription factor 22)

Exact source: HP:0003244
